Organism: Homo sapiens
Source: Enrichr library BioPlanet 2019
Set type: genes taking part in a curated pathway
Resource: https://tripod.nih.gov/bioplanet/

Genes (211):
CAMK2G, ITPR3, REL, RAF1, PRKCI, PIK3R2, IGKV3-7, FAS, MAPK10, CALM2, SH3BP2, ITPR2, NFKBIA, IGKV3-20, PAG1, PIK3R1, IGLC6, CHUK, PIK3CA, CAMK2A, IL2, BLNK, PLCG2, IGHD, PIK3AP1,
VAV1, DAPP1, MALT1, MAPK1, IGKV1-39, MAPK13, MAPK8, CARD11, CD79B, NFATC1, AKT2, RAC2, FOXO1, POLH, IGHV1-46, TLR10, AKT1, PRKCH, ILF2, MEF2C, PLCG1, IGHV7-81, PRKCQ, RASA1, MAP4K1,
IGKV3-15, PPP3CB, SOS2, PIK3CG, PTPN18, PIP5K1A, GAB1, CD40LG, FCGR2B, PIP5K1B, IL4, BAD, CREB1, MAPK11, CRKL, TRAF6, NFATC3, IGKV2-30, ATF2, RELA, FASLG, CD81, MAP3K7, CBLB, MAPK12,
SHC4, DOK1, IL10, TLR9, PIK3CD, BRAF, BLK, IGHV3-23, HLA-DRA, PIP5K1C, MAPK7, HRAS, IGLV1-51, SHC3, SYK, PTPRC, CD19, PIK3CB, PRKCA, PTPN11, MAPK15, PPP3CC, ETS1, MAPK9, PTPN6,
RASGRP3, IGHM, BCL10, FYN, NCK1, PTEN, IGKV3-11, CD72, PPP3R1, PRKCD, PIK3R5, NRAS, HCLS1, CR2, CD40, BCR, PPP3CA, SHC1, AKT3, LILRB3, IGKV5-2, PIK3R3, NFKB2, CBL, PRKCB,
NFKB1, MAPK3, MAP2K2, SH3KBP1, SOS1, NFAT5, E2F3, PRKCZ, IGKC, POU2F2, LAT2, IBTK, NFKBIE, SHC2, CD79A, RAC3, REV3L, ORAI1, IGKV1D-16, MAPK14, GRB2, JUN, IGKV4-1, SH3BP5, INPP5D,
IKBKB, CHP2, ITPR1, TRPC1, GSK3B, RAPGEF1, GSK3A, CSNK2A1, IGLC7, CALM1, KRAS, LYN, CD80, IGLC1, CRK, MEF2D, MAP3K1, VAV3, CAMK2B, BCL2A1, PPP3R2, GAB2, CSK, VAV2, MYC,
IRF4, RAC1, GTF2I, IGLC2, MAP2K1, NFATC2, CDC42, CD4, TEC, NFATC4, CD28, PRKCE, MAPK6, HLA-DRB1, IGLC3, CHP1, BCL6, PRKCG, IFITM1, IGKV1-5, CD22, MAPK4, MAP2K6, MAX, BTK,
RPS6KA1, CALM3, IKBKG, PRDX1, KLF11, PDPK1, FOS, IGLV7-43, NFKBIB, STIM1, ELK1

Set: Antigen-activated B-cell receptor generation of second messengers
